Pheochromocytoma-islet cell tumor syndrome
Homo sapiens, Enrichr library Rare Diseases AutoRIF ARCHS4 Predictions

Set type: genes associated with a disease
Resource: https://amp.pharm.mssm.edu/geneshot/

Genes (200):
SLC43A2 SLC43A3 SEPTIN9 PBX2 MAN2B1 FMNL3 SZRD1 LILRB1 FOSL2 GPR84 SPHK1 IFNGR2 OSCAR ARHGEF11 TRIP10 IL1RN SLC2A6 GAK SERPINB2 DNM2 LYN ZDHHC5 RIPK1 ACIN1 SMG5
USP12 ZNF592 CD68 PLEKHO2 RAPGEF1 DENND4B ATXN2L PIM3 MOGS SP1 TNFAIP2 STAT6 GCN1 SIGLEC1 C1QC OGFR HNRNPL DOT1L STAT5A TNIP1 LACTB KLF13 N4BP1 TRAF3 ABCD1
NOP9 HELZ2 U2AF2 ZNF710 PRRC2A LILRB2 MAFG EHBP1L1 ELF4 CLCN7 RAB7B KDM5C PTPN1 LAMP1 CTSZ TOM1 VAC14 NFKB1 ICAM1 CXCL3 RAB35 NFKBIE HCK ZNRF2 PSAP
AMPD3 CH507-9B2.1 DHX58 XAB2 SUPT6H FBRS ADORA2A EHD1 ATP13A3 IL1B TRAPPC10 TNFSF9 SLC15A3 AP5B1 SQOR TYMP ANAPC2 ADAR IER3 B4GALT5 ABCC1 MYO9B GRAMD1A IRAK2 STAB1
PLAUR PIK3R5 CMTR1 ARHGAP31 NFKB2 NINJ1 STX11 IL10RA TLR2 HNRNPUL1 SOD2 MMP9 PPP6R1 IRF5 SBNO2 ZC3H12A HIRA PILRA ELL GATAD2A MSC APH1A TRAF1 MYO1G CCRL2
LGALS9 DHX37 DRAM1 CEBPB UBR4 NCKAP1L TNFRSF1B FCGRT MGAT1 IGF2R PRKCD PI4K2B TCIRG1 CD40 PIK3AP1 MAPKAPK2 ARHGEF2 NIPAL4 SRC PPIF TLN1 TNF METRNL LMNB1 WDR81
SLAMF7 ARAP1 TRIM25 VASP STK40 PHRF1 TYK2 EMILIN2 MMP19 DOCK2 NPL CYTH1 CREG1 DENND5A RELB SH3BP1 KHNYN LILRB4 UPF1 ISY1-RAB43 SMCR8 SOCS1 EPOP PPP1R18 IL27
BCL3 HTT SOCS3 TRRAP GRN CTSB INSIG1 CCR5 RNF19B DCAF15 ACOD1 PFKFB3 TICAM1 REXO1 SRCAP TBC1D2B GPR132 CNOT1 CD274 CLASRP CHMP4B PLEKHM2 UNC93B1 ZNFX1 CHST11
